# localized scleroderma

Organism: Caenorhabditis elegans
Source: Alliance of Genome Resources disease annotations
Evidence codes: IEA electronic annotation

A term used to describe a variety of localized asymmetrical SKIN thickening that is similar to those of SYSTEMIC SCLERODERMA but without the disease features in the multiple internal organs and BLOOD VESSELS. Lesions may be characterized as patches or plaques (morphea), bands (linear), or nodules.

Associated genes (1):
- zmp-5 (Peptidase metallopeptidase domain-containing protein): implicated via orthology, IEA based on MMP1 (Hsa)

Further genes annotated to more specific terms (1):
sta-1

Identifier: DOID:8472
Synonyms: circumscribed or localised scleroderma; circumscribed or localized scleroderma; Circumscribed Scleroderma; Frontal Linear Scleroderma en Coup de Sabre; Linear Scleroderma; localised morphea
Parent terms: is a skin disease; is a scleroderma
Child terms with annotated genes: disabling pansclerotic morphea (1)
